# Charcot-Marie-Tooth disease axonal type 2F

Organism: Drosophila melanogaster
Source: Alliance of Genome Resources disease annotations
Evidence codes: IEA electronic annotation

A Charcot-Marie-Tooth disease type 2 that has material basis in mutation in the gene encoding heat-shock 27-kD protein-1 (HSPB1).

Associated genes (3):
- CG13133 (uncharacterized protein): implicated via orthology, IEA based on HSPB1 (Hsa)
- CG4461 (uncharacterized protein): implicated via orthology, IEA based on HSPB1 (Hsa)
- l(2)efl (lethal (2) essential for life): implicated via orthology, IEA based on HSPB1 (Hsa)

Identifier: DOID:0110163
Synonyms: autosomal dominant Charcot-Marie-Tooth disease type 2F; Charcot-Marie-Tooth disease, neuronal, type 2F; Charcot-Marie-Tooth disease type 2F; Charcot-Marie-Tooth neuronal type 2F; Charcot-Marie-Tooth neuropathy, type 2F; CMT 2F
Parent terms: is a Charcot-Marie-Tooth disease type 2; is a autosomal dominant disease
